GO term: interleukin-17A-mediated signaling pathway
Species: Canis lupus familiaris
Database: Gene Ontology annotations
Description: The series of molecular signals initiated by interleukin-17A binding to its receptor on the surface of a target cell, and ending with the regulation of a downstream cellular process, e.g. transcription.
Identifier: GO:0038173
Synonyms: IL-17A-mediated signaling pathway; IL17A signaling pathway; interleukin-17A-mediated signalling pathway
Parent terms: is a cytokine-mediated signaling pathway
Aspect: biological process
Evidence codes: IEA electronic annotation

Genes annotated directly (1):
- TRAF3IP2 (TRAF3 interacting protein 2): involved in, IEA
